Organism: Homo sapiens
Source: TISSUES (Jensen lab), knowledge channel; confidence from 1 to 5
Aspect: BrendaTissueOBO

Genes annotated directly (2):
- AMELX (amelogenin X-linked): confidence 4, UniProtKB-RC
- AMELY (amelogenin Y-linked): confidence 4, UniProtKB-RC

Term: tooth bud
A knoblike tooth primordium developing into an enamel organ surrounded by a dental sac and encasing the dental papilla.
Identifier: BTO:0001838
Parent terms: is a bud
